Disease: Gliomatosis cerebri
Species: Homo sapiens
Database: DisGeNET, all sources
UMLS: C0334576
Class: Neoplastic Process

Score below 0.1, mostly text-mined (10):
IDH1 TP53 BRAF CD44 FGFR4 MSH6 TNC PIK3CA PTEN INA
